hsa-miR-4439
Homo sapiens, Harmonizome dataset TargetScan Predicted Conserved microRNA Targets

Link: http://www.targetscan.org/cgi-bin/targetscan/vert_70/targetscan.cgi?mirg=hsa-miR-4439
Set type: microRNA
Association: target gene-microRNA associations predicted using conserved miRNA seed sequences
Measurement: association by computational motif search

Genes (167):
A4GNT PPFIA2 BRINP3 GKAP1 HSF5 SAMD12 PPP1R11 HAS3 KCND1 SLC12A3 PARD3B LORICRIN ZNF655 SCN8A ICOS ZNF808 CLK4 CSN3 KCNH8 TSHZ2 DCLK1 FGD1 BNC2 AHSA2P OTUD7B
VMA12 RPS6KL1 LAPTM5 ZNF701 LUC7L3 ITCH SPOCK1 CSNK2A1 FGF1 PNO1 TIA1 TMEM178B TUSC2 TIMP3 ACAP2 SMIM21 LSM14A MON2 CD83 SLC25A5 SELENOH CCDC142 FAM149B1 ZSCAN12 RFXAP
G2E3 TRPM7 SPRY3 NCOA1 ATP1B1 MBNL1 TAOK1 PAQR8 ZSCAN31 EDEM3 KITLG CPS1 NEGR1 HNRNPA2B1 HDAC2 LRIT1 CEP85L ZFTA TMEM165 RBBP5 STX11 ESPN KPNA3 NFAT5 NFYA
PTEN DLG2 PPP2R2A EDAR RNF123 PAN3 CADM2 LARP1B TMED5 FAM167A NFIB MAP4K4 ARL1 STXBP5 DCUN1D3 MRTFB TMEM132E-DT DCUN1D1 MBTPS2 ATXN7L1 GABPA ST8SIA4 SCAMP1 DCC BAGE4
BAGE5 KMT2C AQP9 B3GNT9 ANGPTL4 RBM19 HYCC2 KMT5A LHX1 BAGE2 BAGE3 GPR180 WTAP CALM2 REEP2 FGF5 GNS MN1 SEM1 ATP2A2 TTC9 PDCD7 PTPRS GPAT4 LNPK
KLHL4 TPM3 FOXP2 NFASC FUT9 MARCHF1 SMAP2 MLXIP AFF2 CD59 TET3 NSUN5 CUX1 SERTAD2 MCTP2 TTC39C HIC2 USP47 CELF2 PCDH17 RHBDD1 ATF7 ZNF652 BEND4 RTKN2
DDX19A PAX6 RIMKLA GSK3B ANTXR2 WDTC1 RBMS2 SLC38A1 VGLL3 BTBD9 RC3H1 KMT2D FBXO33 PAX7 EIF5A2 GATC N4BP1
